Disease: mitochondrial DNA depletion syndrome 18
Species: Drosophila melanogaster
Database: Alliance of Genome Resources disease annotations
Description: A mitochondrial DNA depletion syndrome characterized by early onset progressive weakness, atrophy of the distal limb muscles, and multiple mitochondrial oxidative phosphorylation deficiencies that has material basis in homozygous mutation in the SLC25A21 gene on chromosome 14q11.3.
Identifier: DOID:0070449
Synonyms: MTDPS18; SLC25A21-RELATED CONDITION
Parent terms: is a autosomal recessive disease; is a mitochondrial DNA depletion syndrome
Evidence codes: IEA electronic annotation

Associated genes (2):
- CG5254 (uncharacterized protein): implicated via orthology, IEA based on SLC25A21 (Hsa)
- CG9582 (uncharacterized protein): implicated via orthology, IEA based on SLC25A21 (Hsa)
